Conventional dendritic cell 2(cDC2), Pancreas
Mus musculus, CellMarker 2.0

Papers: Loss of Rnf43 Accelerates Kras-Mediated Neoplasia and Remodels the Tumor Immune Microenvironment in Pancreatic Adenocarcinoma. Gastroenterology 2022 (PMID 34973294)
Tissue: Pancreas
Condition: normal

Marker genes (1):
- Cd209a (CD209a antigen): experiment (PMID 34973294)
